# Dermatofibrosarcoma protuberans

Organism: Homo sapiens
Source: Orphanet rare diseases and associated genes

Dermatofibrosarcoma protuberans (DFSP) is a rare infiltrating soft tissue sarcoma, generally of low grade malignancy, arising from the dermis of the skin and characteristically associated with a specific chromosomal translocation t(17;22).

Associated genes (2):
- COL1A1 (collagen type I alpha 1 chain): part of a fusion gene
- PDGFB (platelet derived growth factor subunit B): part of a fusion gene

Identifier: ORPHA:31112
Parent terms: is a Genetic skin tumor or hamartoma; is a Genetic soft tissue tumor; is a Rare skin tumor or hamartoma; is a Soft tissue sarcoma; is a Pediatric soft tissue sarcoma
